Disease: neurodevelopmental disorder with hypotonia, epilepsy, and absent speech
Species: Homo sapiens
Database: Alliance of Genome Resources disease annotations
Description: An autosomal recessive intellectual developmental disorder characterized by infantile hypotonia, profoundly impaired motor and cognitive development, absent speech, and early-onset seizures that has material basis in homozygous or compound heterozygous mutation in the UNC13A gene on chromosome 19p13.
Identifier: DOID:0061252
Parent terms: is a autosomal recessive intellectual developmental disorder
Evidence codes: IAGP association of genotype and phenotype

Associated genes (1):
- UNC13A (unc-13 homolog A): implicated, IAGP
